microRNA set: negative regulation of chemokine (C-C motif) ligand 5 production (GO:0071650)
Species: Mus musculus
Database: miEAA, GO Annotations indirect mature

microRNAs (20):
mmu-miR-1199-5p, mmu-miR-139-5p, mmu-miR-181a-5p, mmu-miR-1912-3p, mmu-miR-1934-5p, mmu-miR-297b-3p, mmu-miR-301b-3p, mmu-miR-329-3p, mmu-miR-362-3p, mmu-miR-466a-3p, mmu-miR-466d-3p, mmu-miR-466e-3p, mmu-miR-466f-3p, mmu-miR-466g, mmu-miR-466i-3p, mmu-miR-466m-3p, mmu-miR-466o-3p, mmu-miR-467g, mmu-miR-5135, mmu-miR-669f-3p
